Organism: Homo sapiens
Source: Enrichr library Rummagene kinases
Set type: gene sets mined from supplementary tables of open-access papers
Resource: https://rummagene.com/

Genes (26):
- DDX55 (DEAD-box helicase 55)
- SRSF11 (serine and arginine rich splicing factor 11)
- MATR3 (matrin 3)
- RBM33 (RNA binding motif protein 33)
- PRPF39 (pre-mRNA processing factor 39)
- RBM5 (RNA binding motif protein 5)
- HNRNPH1 (heterogeneous nuclear ribonucleoprotein H1)
- LUC7L (LUC7 like)
- RNPC3 (RNA binding region (RNP1, RRM) containing 3)
- POU5F1 (POU class 5 homeobox 1)
- RBM25 (RNA binding motif protein 25)
- YWHAB (tyrosine 3-monooxygenase/tryptophan 5-monooxygenase activation protein beta)
- ARL6IP4 (ARF like GTPase 6 interacting protein 4)
- CLK2 (CDC like kinase 2)
- ZFC3H1 (zinc finger C3H1-type containing)
- RBM6 (RNA binding motif protein 6)
- LUC7L3 (LUC7 like 3 pre-mRNA splicing factor)
- SRSF2 (serine and arginine rich splicing factor 2)
- PTBP2 (polypyrimidine tract binding protein 2)
- EIF4A1 (eukaryotic translation initiation factor 4A1)
- PARK7 (Parkinsonism associated deglycase)
- ZRANB2 (zinc finger RANBP2-type containing 2)
- TIA1 (TIA1 cytotoxic granule associated RNA binding protein)
- POU5F1B (POU class 5 homeobox 1B)
- TRA2A (transformer 2 alpha homolog)
- HNRNPDL (heterogeneous nuclear ribonucleoprotein D like)

Gene set: PMC7733475-41525 2020 159 MOESM13 ESM.xlsx-correlation RBP IR-Supplementary Data 12 Correlation Between RBP Expression And Intron Retention Levels INSR
Study: PMC7733475
